Gene list: APOL2
Species: Homo sapiens
Database: Enrichr library BioPlex 2017
Set type: proteins that physically interact with the named protein or belong to its complex
Resource: http://bioplex.hms.harvard.edu/

Genes (10):
- APBB2 (amyloid beta precursor protein binding family B member 2)
- BPNT1 (3'(2'), 5'-bisphosphate nucleotidase 1)
- CHRNA3 (cholinergic receptor nicotinic alpha 3 subunit)
- CHRND (cholinergic receptor nicotinic delta subunit)
- ERAP1 (endoplasmic reticulum aminopeptidase 1)
- GBP5 (guanylate binding protein 5)
- HTR3A (5-hydroxytryptamine receptor 3A)
- PSG9 (pregnancy specific beta-1-glycoprotein 9)
- SOD1 (superoxide dismutase 1)
- UBB (ubiquitin B)
